# retinoid binding

Organism: Xenopus tropicalis
Source: Gene Ontology annotations
Aspect: molecular function
Evidence codes: IEA electronic annotation

Binding to a retinoid, a class of isoprenoids that contain or are derived from four prenyl groups linked head-to-tail. Retinoids include retinol and retinal and structurally similar natural derivatives or synthetic compounds, but need not have vitamin A activity.

Genes annotated directly (2):
- rbp4 (retinol binding protein 4): enables, IEA
- rbp4l (retinol binding protein 4, like): enables, IEA

Further genes annotated to more specific terms (5):
rbp3 opn5 rbp1 crabp1 crabp2

Identifier: GO:0005501
Parent terms: is a isoprenoid binding
Child terms with annotated genes: retinoic acid binding (2); retinal binding (1); retinol binding (3)
